# WAY-336691

Organism: Homo sapiens
Source: Probes & Drugs

Targets (4):
- TDP1 (tyrosyl-DNA phosphodiesterase 1): biochemical pActivity 4.4
- MAPT (microtubule associated protein tau): biochemical pActivity 5.3
- POLB (DNA polymerase beta): biochemical pActivity 5.5
- LMNA (lamin A/C): biochemical pActivity 4.8
